phosphatidylinositol biosynthetic process (GO:0006661)
Caenorhabditis elegans, WormEnrichr library Coexpression Predicted GO Biological Process 2018

Set type: genes predicted for the term from their co-expression with genes already linked to it

Genes (115):
aap-1, acl-11, adm-4, algn-12, aph-1, ari-2, ate-1, B0041.5, bre-5, C24F3.2, C47E12.2, C49H3.4, C55B6.1, catp-8, ccnk-1, cdk-5, cdk-8, cfap-20, chup-1, cic-1, cids-2, cogc-2, cogc-5, cogc-6, cope-1,
cpna-3, dhhc-3, dvc-1, edc-3, elo-4, exo-1, F13H10.3, F52C6.3, fan-1, fbxl-2, gen-1, ggtb-1, gna-2, gro-1, hira-1, hmp-2, hst-2, hyls-1, imp-1, imp-3, ints-2, inx-14, ire-1, lag-1, madf-8,
mans-4, mel-26, mes-1, mes-6, mex-6, mom-2, mtg-1, mtm-1, nepr-1, nfyc-1, npp-22, nstp-10, ntp-1, nuaf-7, ostb-1, pak-2, patr-1, pcm-1, pelo-1, pen-2, pgap-1, pink-1, pir-1, pir-2, polk-1,
pst-2, ptr-2, R05D3.8, R05G6.5, rfth-1, skpt-1, smu-1, snpc-1.1, spn-4, spsb-2, sqv-7, sur-2, sws-1, swt-4, szy-4, T12C9.7, tbg-1, tbp-1, tftc-3, thk-1, tol-1, tpk-1, trm-1, trpp-10, trpp-6,
tut-2, unc-69, usp-46, usp28, vps-25, vps-51, wapl-1, wht-2, Y49A3A.3, Y55F3AM.9, Y73B6BL.29, zif-1, zipt-11, ztf-3, ztf-8
